Organism: Homo sapiens
Source: Rat Genome Database disease ontology annotations
Evidence codes: EXP inferred from experiment; IAGP association of genotype and phenotype

Genes annotated directly (2):
- STAT5B (signal transducer and activator of transcription 5B): EXP from CTD PMID:26192916
- STAT3 (signal transducer and activator of transcription 3): IAGP from ClinVar PMID:21690253

Disease: T-cell large granular lymphocyte leukemia
A T-cell acute lymphocytic leukemia that exhibits an unexplained, chronic (greater than 6 months) elevation in large granular lymphocytes (LGLs) in the peripheral blood.
Identifier: DOID:0050751
Synonyms: Aggressive Natural Killer Cell Leukemia; Large Granular Lymphocyte Leukemia; Large granular lymphocytic leukaemia; large granular lymphocytoses; Large Granular Lymphocytosis; Leukemia, Large Granular Lymphocytic
Parent terms: is a chronic lymphocytic leukemia; is a T-cell acute lymphoblastic leukemia
